Methyltransferase families grouped by substrate
Homo sapiens, HGNC gene groups

Identifier: HGNC group 3350
Parent terms: subgroup of Methyltransferase families
Child terms with annotated genes: Protein methyltransferases (94); DNA/RNA methyltransferases (70); Small molecule methyltransferases (23)

Protein methyltransferases (94):
PRMT1 PRDM8 MECOM PRMT6 HEMK1 METTL21A EHMT1 DOT1L SETD6 SETDB1 ZFPM2 PRDM10 PRDM12 PRMT5 ANTKMT KMT5B VCPKMT ICMT EZH1 PRMT2 SMYD2 SETD4 SETMAR PRDM4 NSD2
PRDM15 PRDM9 PRDM1 SMYD5 DPH5 ETFBKMT KMT2D HEMK2 METTL21C METTL23 SETD1A KMT2E EHMT2 SETDB2 NTMT1 SUV39H2 PRDM14 SMYD4 KMT5C NSD1 PRMT8 CARNMT1 SETD9 LCMT1 SUV39H1
SETD2 SETD7 EEF1AKMT2 KMT5A PRDM6 NSD3 NDUFAF7 PRDM13 EZH2 SETD1B PCMTD1 CARM1 PCMTD2 SMYD1 PRMT7 METTL9 KMT2B METTL13 CAMKMT KMT2C EEF1AKMT3 PRMT9 METTL22 PRDM2 SETD3
PCMT1 CSKMT ATPSCKMT METTL18 PRDM5 ZFPM1 EEF1AKMT1 PRMT3 PRDM7 KMT2A NTMT2 PRDM11 SETD5 EEF1AKMT4 EEF2KMT SMYD3 ZNF408 PRDM16 ASH1L

DNA/RNA methyltransferases (70):
ALKBH8, BCDIN3D, BUD23, CDK5RAP1, CDKAL1, CMTR1, CMTR2, DIMT1, DNMT1, DNMT3A, DNMT3B, DNMT3L, EMG1, FBL, FBLL1, FTSJ1, FTSJ3, HENMT1, LCMT2, MEPCE, METTL1, METTL14, METTL15, METTL16, METTL2A,
METTL2B, METTL3, METTL4, METTL5, METTL6, METTL8, MGMT, MRM1, MRM2, MRM3, NOP2, NSUN2, NSUN3, NSUN4, NSUN5, NSUN6, NSUN7, PCIF1, RNMT, RRP8, SPOUT1, TARBP1, TFB1M, TFB2M, TGS1,
THUMPD2, THUMPD3, TRDMT1, TRMO, TRMT1, TRMT10A, TRMT10B, TRMT10C, TRMT11, TRMT13, TRMT1L, TRMT2A, TRMT2B, TRMT44, TRMT5, TRMT61A, TRMT61B, TRMT9B, TYW3, ZCCHC4

Small molecule methyltransferases (23):
TPMT, COMT, BHMT, PEMT, AMT, TMT1B, COQ5, NNMT, ASMTL, PNMT, CARNMT1, INMT, GNMT, COMTD1, TOMT, TMT1A, GAMT, MTR, HNMT, ASMT, BHMT2, AS3MT, COQ3
